# Promyelocytic leukemia

Organism: Homo sapiens
Source: DisGeNET, all sources
Class: Neoplastic Process

Score 0.1 to 0.3 (3):
PML, RARA, ZBTB16

Score below 0.1, mostly text-mined (252):
PRAM1, MPO, TP53, SP100, FLT3, NPM1, TNF, SUMO1, CDKN2D, GABPA, MYC, NFE2L2, RNF4, FASLG, ATRX, BRCA1, RUNX1, CD34, CDKN1A, CDKN2A, CSF3, DAXX, ELANE, F3, F9,
HPRT1, IFNG, IL4, IL7R, ABCC1, ODC1, PIK3CA, PIK3CB, PIK3CD, PIK3CG, PTPA, REG1A, RELA, SET, SUMO2, ST13, SYT1, TERT, EOMES, IRF9, BRD4, CRLF3, IL23A, GORASP1, WNK1,
PTF1A, MIR221, BCRP3, H3P38, TRAP, H3P13, ACTB, JAG1, AGTR2, AKT1, ALOX5, ANXA1, ANXA3, AIRE, APRT, AR, RERE, BCL2, BCL6, BCR, BIK, BLM, BMP2, CAMP, CASP3,
CASP8, RUNX1T1, CCNB1, CD38, CD47, CDK1, CDC25C, CDKN1B, CD52, CEACAM5, CEBPB, CEACAM3, CEACAM7, CCR7, KLF6, MAPK14, CTSG, CYP26A1, DNMT1, ARID3A, DTNA, E2F1, EFNA4, EGF, ELAVL1,
ERBB4, MECOM, FANCB, FEN1, FOXO1, FOS, GATA2, GCY, GDNF, GFRA1, GHR, GLB1, HDAC1, HMGN1, HMGN2, HOXA9, HOXD3, HES1, HTR3A, IRF8, IGFBP3, IL1A, IL1B, CXCL8, IL10,
IL15, IL17A, IL18, KIT, KLRB1, KLRD1, LGALS1, LMNB1, MATN1, MCM2, MDM4, MEIS1, RAB8A, MFAP1, KMT2A, MLLT1, MRE11, MSH3, NFIL3, NME1, PRKN, PAX5, PBX1, PFAS, PGR,
PLAT, PLSCR1, PMAIP1, POLD1, SRGN, MAPK8, PROS2P, PSG2, PSG5, PTEN, RAD21, RNPEP, S100A8, SDHD, SFRP1, SLC1A2, SUMO3, SOD1, STAT5B, ABCC8, TRBV20OR9-2, TGFA, THBS1, TSHR, TXNRD1,
VDR, VEGFA, VIM, WNT5A, XBP1, XPO1, XRCC1, ZFP36, MZF1, RNF112, ZMYM2, CXCR4, NCOA3, PPM1D, CNTNAP1, IKBKG, PIR, IL18R1, CD84, PDLIM7, PPIG, BCAR1, NCOR2, KLK4, HDAC9,
PCLAF, SRA1, ATP6AP2, UBD, TRIM16, TXNIP, TNFSF13B, EHMT2, RAB40B, PIM2, SUZ12, PADI4, SH3BP4, PRDX5, ZNF451, SENP3, PHGDH, ZBTB32, DISC1, SGSM3, RGCC, KLF15, RMDN1, ASB2, TET2,
PIWIL2, RMDN3, SYBU, XAB2, GPSM3, MARCKSL1, MUL1, WLS, TCHP, ABCC11, OVCA2, SLCO6A1, RMDN2, CBLL2, GPR180, GSTK1, MIRLET7B, MIR222, PSG8, XRCC6P5, ANXA8, PSG10P, ANXA8L1, MIR766, HOTAIRM1,
PGR-AS1, LOC110013312

UMLS: C2745900
